Transcription factor: Hnf1b (HNF1 homeobox B)
Species: Mus musculus
Database: UniBind robust binding sites
Method: ChIP-seq peaks with a well-placed motif match, within 1000 bases of a transcription start site; from most of the collection's experiments

Genes with a site, most supported first (2474):
Cspp1, Slco5a1, Mir30a, Gm23722, Gm29453, Pgap1, Gm20257, Casp8, Fzd5, Neu2, Ugt1a7c, Gpr39, C4bp, Plekha6, Gm28040, Golt1a, Kiss1, Elf3, Gm9530, ENSMUSG00000088562, Gm37272, Esr1, Cnksr3, Sash1, Heca,
Pex7, Frk, Ccdc162, Pcbd1, ENSMUSG00000112793, Nfic, BC025920, Syn3, Nr1h4, Gm34574, Dusp6, ENSMUSG00000112871, Zbtb39, Suox, Smtn, 4921536K21Rik, Dusp18, Gal3st1, C1d, ENSMUSG00000085772, Mat2b, Rnf145, Cby3, Iba57, Usp43,
Slc16a11, Smtnl2, Myo18a, Tlcd1, Hnf1b, Scpep1, Zfp652, Zfp652os, Hoxb3os, Pgap3, Kcnj16, Sstr2, Cdc42ep4, Erln, Id2, Mia2, Plekhg3, Mir5135, Ppp2r5c, Gm19605, Mark3, 2810029C07Rik, Cep170b, Akr1c13, Akr1c19,
Akr1c12, Akr1c20, Lgals8, Slc17a1, Rreb1, Gcnt2, Fgd3, Cdhr2, Ddx41, ENSMUSG00000114633, Zbed3, A930038B10Rik, ENSMUSG00000115209, ENSMUSG00000115100, Samd4, Dlgap5, Naa30, Ccdc198, Rnase4, Ang, Dcaf11, ENSMUSG00000053588, Gm47810, Zfp395, Itm2b,
Esd, Wbp4, Elf1, Scel, ENSMUSG00000115548, Dab2, Ncald, ENSMUSG00000097493, ENSMUSG00000101132, Gm37042, ENSMUSG00000100287, Myh9, ENSMUSG00000116287, Baiap2l2, Gtpbp1, 8430426J06Rik, Prickle1, Gm49173, Tmbim6, Tmt1a, ENSMUSG00000115903, Csad, Prr13, Vasn, Carhsp1,
Mir185, Gm49518, Lpp, Snx4, 4932412D23Rik, Zbtb20, Gm32624, Cct8, B130034C11Rik, ENSMUSG00000116846, Gm41517, Arid1b, Gm8376, ENSMUSG00000095396, ENSMUSG00000085846, Mtch1, Gm50225, Zfp871, ENSMUSG00000091968, Sfta2, Taf8, Sult1c2, Crb3, ENSMUSG00000090168, Slc30a6,
Atl2, Gm19696, Gm7523, Gramd2b, Gm37774, Nedd4l, Gm9926, Poli, 9030625G05Rik, Tle4, Tnks2, Hoga1, Nt5c2, Ablim1, Taf3, Yme1l1, Mastl, Prrt1b, ENSMUSG00000109667, Spc25, Arfgap2, Nop10, Dnaaf9, Pigu, Mir695,
Sgk2, Zmynd8, ENSMUSG00000085274, Gm5148, 4931440P22Rik, Veph1, Sptssb, Ctso, Sema4a, Pklr, Gatad2b, S100a16, Mtmr11, Rpl21-ps11, Gm43065, ENSMUSG00000104973, Eeig2, A530020G20Rik, Usp53, Tyw3, Gm11903, Kif12, Pcsk9, ENSMUSG00000095676, Eva1b,
Klhdc7a, Mir2139, Errfi1, Sri, Slc4a2, Depdc5, Hgfac, Sh3tc1, Gm42966, Rbm47, Sult1d1, Rassf6, Cxcl5, Cxcl10, Arhgap24, 2900026A02Rik, Mir7028, ENSMUSG00000086054, Hnf1aos2, Gtf2i, Cyp3a13, Gm42791, 5930430L01Rik, Gm36406, ENSMUSG00000087613,
Atp6v0a4, Tbxas1, Aoc1, 5730596B20Rik, Gm29430, Hoxa10, Plekha8, Anxa4, Uroc1, Rpl36-ps12, Sumf1, Gm23244, Zfand4, Fkbp4, Gm10069, Sipa1l3, Nosip, Prrg2, Gas2, Capn5, Plekha7, Sephs2, Gm44729, Rnf40, Cfap119,
Gm21974, Vkorc1, Rassf7, Mir3105, Spaca7b, Rbpms, Gm45817, Slc25a4, Gm45651, Pde4c, Nr2f6, Palm3, Dhps, Gm15889, Kifc3, Cdh16, Tmed6, Ddx19b, Crispld2, ENSMUSG00000097439, Angptl8, D630033O11Rik, Slc37a4, Gm24166, Slc35f2,
Tinag, ENSMUSG00000098370, Gsta13, Paqr9, ENSMUSG00000085541, Ip6k2, Gm23034, 2010204K13Rik, Gm4997, Rps6ka3, Gm15261, ENSMUSG00000088000, Sgk3, Defb44-ps, Pkhd1, Gsta3, Neurl3, Cflar, Gm24942, Ttll4, ENSMUSG00000099996, ENSMUSG00000099848, Cfap221, Tmem9, Alyref2,
ENSMUSG00000094668, Mtarc2, Akap12, Gm24374, Rpl32l, Gm5420, Gm31992, Ddo, Ak9, ENSMUSG00000111368, 1700113B09Rik, C730027H18Rik, Specc1l, Ftcd, Gatd3a, ENSMUSG00000112623, Ascl4, Nedd1, Gm49783, Gm33543, ENSMUSG00000111923, Pawr, Glipr1, ENSMUSG00000096357, Igfbp1,
Ddc, Aftph, ENSMUSG00000092626, Chac2, Rasd1, Chd3, Tnfsfm13, Tnfsf12, Polr2a, Myo1c, Rph3al, Flot2, ENSMUSG00000064856, Ggnbp2, Chct1, Septin4, Prr15l, G6pc1, Gm52986, Strada, Gm11766, Pum2, Gm48605, Cys1, Sh3yl1,
Acp1, Sypl1, Baz1a, Gm20403, Nemf, Daam1, Med6, Sipa1l1, Ttc7b, Ccdc88c, Akr1c14, Slc17a4, Carmil1, Gm26688, Rps17-ps1, ENSMUSG00000114247, ENSMUSG00000113987, Slc25a48, Slc6a18, ENSMUSG00000093106, Gm5086, Gm34388, ENSMUSG00000114689, Gm35215, Mast4,
Ankrd55, Gm18945, Polr3a, Erc2, ENSMUSG00000109849, Hacl1, Btd, Gm49387, Dmtn, Gm20713, Cldn10, ENSMUSG00000100585, Rai14, ENSMUSG00000107924, Anxa13, Chrac1, Ago2, 4933427E11Rik, Ly6g2, ENSMUSG00000115332, Gm22107, Pacsin2, Gm49495, Cela1, Crkl,
ENSMUSG00000087556, Ephb3, St6gal1, Ubxn7, Pla1a, Cd47, Map3k7cl, Igsf5, Gm49948, Pgap6, Gm10505, Snrpc, Srpk1, Atf6b, Pla2g7, Rcan2, Clic5, Gm41584, Tfeb, Gm49893, Tspo2, Gm50029, Slc3a1, Svil, Rbbp8,
Apc, Slc4a9, ENSMUSG00000118002, ENSMUSG00000046487, 1700065O20Rik, Clcf1, ENSMUSG00000117873, Slc25a45, Rtn3, Rab3il1, Keg1, Gm50277, Tmem252, Il33, Gm22082, Cep55, ENSMUSG00000069554, Dnmbp, Cpn1, Cwf19l1, Mxi1, Habp2, Fam107b, Frmd4a, Stam,
Stamos, Malrd1, Mvb12b, Cutal, Dpp4, Cobll1, ENSMUSG00000081833, Zfp385b, Ypel4, Cd82, Gm10804, Depdc7, Gm28183, Tgm7, Tubgcp4, Zscan29, Wfdc15b, Wfdc16, Gm11460, Hnf4g, Tpd52, Slc7a12, Mfn1, Dcun1d1, Gm37202,
Mbnl1, Slc33a1, Shox2, Sh3d19, Sprr1b, Gm37245, Rprd2, Casq2, Gm12525, Extl2, Slc30a7, Tet2, Gm42567, Ppp3ca, Gm4861, Gm42705, Gm42706, Prkacb, Gm19104, Aqp7, Gm12678, Snx30, Fkbp15, Gm49891, ENSMUSG00000086172,
Mir7016, Ldc1, Atp5if1, Tcea3, Rap1gap, Rap1gapos, Rnf186, Ciroz, Park7, Gatad1, Selenoi, Slc4a1ap, Supt7l, Gc, Afm, Gm42604, Plac8, Spp1, Btbd8, Mtf2, Gm43119, Gm9754, Gm43052, Arpc3, Anapc7,
4930505K14Rik, ENSMUSG00000108207, Met, Gm43843, LOC118567373, Kcp, ENSMUSG00000097137, Mir29a, AI854703, Gimap8, Inmt, Tprkb, Nat8f1, ENSMUSG00000097730, Gm26982, Mkrn2os, Slc6a13, Spsb2, Eps8, Slco1a8, Gm20400, Gm15687, Tmem86b, ENSMUSG00000108807, Prodh2,
Mir3569, Gm35611, Zfp976, Klf13, Mir6416, Gm10974, Gm45059, Prss23, Gm45222, Rsf1os1, Mical2, ENSMUSG00000109225, Arhgef7, ENSMUSG00000097042, Gm30692, Tmem184c, Lsm6, Gm45602, Gm39288, Gm6658, Gm31036, Usb1, Zfp319, Zfp1, Gabarapl2,
Hsd17b2, Agt, ENSMUSG00000110498, Robo3, Arhgef12, Pou2af2, ENSMUSG00000111232, Calml4, Parp16, Fbxl22, Gm19353, Nedd4, Gm9531, Mir6386, Gm5370, Dzip1l, Stag1, Lrrfip2, Gm14636, Rpl39, Col4a5, S100g, ENSMUSG00000062588, Lactb2, 4933424G06Rik,
Il1rl1, ENSMUSG00000101395, Stk17b, Hspd1, Hspe1, ENSMUSG00000100309, Idh1, Map2, ENSMUSG00000099707, ENSMUSG00000093843, Agfg1, ENSMUSG00000093782, Gm29519, Ugt1a9, Ugt1a1, Gm26446, Gm37250, Phlpp1, Gm20753, Nek7, Tsen15, Soat1, Gm32391, Gpr161, Gm7626,
Mgst3, Fcrlb, Fh1, Kif28, Gm38169, Gm37542, Rab3gap2, Gm37929, Angel2, Utp25, Gm16153, Rab32, Gm15271, Sult3a2, Gm47935, Fyn, 5730435O14Rik, Arid5b, Gm48023, Gstt2, Prtn3, Pcsk4, Reep6, Smim24, Gm47697,
Lta4h, Gm29684, Lin7a, Otogl, Gm36283, 4933440J02Rik, Tspan8, Cnot2, ENSMUSG00000112796, Gm32235, ENSMUSG00000112539, Rxylt1, Sros1, Ankrd52, Rnf41, Cd63, Hus1, Xpo1, Adra1b, Trappc2b, Atox1, Srebf1, Tmem11, Specc1, Gm12293,
Mir744, Ntn1, Vps53, ENSMUSG00000087398, Rffl, Stard3, 1700003D09Rik, Med24, Jup, Cnp, Mir6928, Dusp3, Cfap97d1, Tlk2, Axin2, ENSMUSG00000085985, Gm11724, Rnf213, Fn3krp, Gm48511, Dtnb, 5033421B08Rik, Slc7a15, Rpl21-ps2, Gm47705,
Gm47799, Slc26a4, Gm35135, Arhgap5, Mdga2, Gm39473, ENSMUSG00000097729, Slirp, ENSMUSG00000079036, Gm18827, Serpina10, Yy1, Gm34220, ENSMUSG00000113259, Tbce, Psma2, Mrpl32, Rala, Zscan26, H3c7, H2bc9, Slc17a3, ENSMUSG00000113216, Gm48694, Gm48703,
ENSMUSG00000114662, Gm10790, Gm22806, Fgfr4, ENSMUSG00000080666, Ctla2b, Gm49392, Gm47603, Fam240b, Ptdss1, Mterf3, Atg10, Smim15, Gm37257, Lgals3, Mettl3, Traj30, Traj29, Traj28, ENSMUSG00000102151, ENSMUSG00000115319, Lmo7, Ptger4, Gm38282, Nipbl,
Nadk2, BC048602, Vps13b, ENSMUSG00000115009, ENSMUSG00000115576, ENSMUSG00000116498, Mapk15, ENSMUSG00000115946, ENSMUSG00000095245, Tmprss6, Xpnpep3, St13, Slc38a2, Gm38144, Gm49437, ENSMUSG00000116506, Tuba1b, Pmm2, Tmem186, Mir1306, Vwa5b2, Gm49748, Senp2, ENSMUSG00000116996, A230028O05Rik,
ENSMUSG00000093912, Cd200l1, Gm15638, Nit2, Crybg3, Gm38477, ENSMUSG00000116644, Tbl3, Tmem204, Scube3, Gm26885, Brd2, Gm50336, Msh5, Prrc2a, Gm17705, Trerf1, Khsrp, Lclat1, Cdkl4, Gm49979, Osbpl1a, Aqp4, Ammecr1l, Slc23a1,
Pura, Gm50199, Pcdhgc3, Fgf1, Nr3c1, Gm4840, Dmxl1, Gm50289, Marchf3, Gm26972, Gm50142, Gm50347, Cndp1, Syt12, Pcx, Gm50425, Ankrd1, Myof, Cyp2c52-ps, Sorbs1, Frat1, 4930414N06Rik, Sema4g, Cacul1, ENSMUSG00000087485,
Gm13219, Gm13220, Etl4, Ptpa, ENSMUSG00000075416, Gm43128, ENSMUSG00000087187, Qtman, Gm25388, Ttc21b, Stk39, Chrna1, Atp5mc3, Or5m11, Phf21a, Eif3m, Gm13936, Snap23, Rnf24, Nxt1, ENSMUSG00000084935, ENSMUSG00000089898, Dhx35, Eya2, ENSMUSG00000085129,
Ddx27, ENSMUSG00000082641, 1110015O18Rik, Gm23592, Naaladl2, Ect2, 1700125G22Rik, Pik3ca, Usp13, Gm43414, Gm42751, Gm38357, Maml3, Gm43804, Nhlrc3, Proser1, Gm5641, 1700007F19Rik, ENSMUSG00000104586, Gm37488, Gm34240, Miso1, Gm26850, Gm37685, Rapgef2,
Fcrl1, Iqgap3, Msto1, Gba1, Ints3, Npr1, H2ac19, ENSMUSG00000106587, ENSMUSG00000074398, Pias3, Hao2, Gm43135, Gm29572, ENSMUSG00000049231, Gclm, Bcar3, Mettl14, Gm22713, Gm43697, Enpep, Cfi, ENSMUSG00000106313, Ppa2, Gm43254, Gm567,
Clca3b, Gm10636, Dnajb4, ENSMUSG00000058508, Gm38139, Gm23860, Cdh17, Kif24, Nudt2, Spaar, D630039A03Rik, ENSMUSG00000073843, Gm11266, Focad, Wincr1, Usp1, Angptl3, 4933424M12Rik, Mir6397, Rnf11, Cyp4a30b, Urod, Hectd3, Tmem35b, Gjb4,
ENSMUSG00000083368, Eif4g3, Arhgef10l, H6pd, ENSMUSG00000090057, Gm42675, Gm15421, Ppp1cb, Spon2, Afap1, Gm43184, Gm43183, Tlr1, Gm34648, Igfbp7, Cenpc1, Ugt2b34, ENSMUSG00000107261, Thap6, ENSMUSG00000088777, Shroom3, 2010109A12Rik, Ccni, ENSMUSG00000094471, Fgf5,
Ptpn13, Slc26a1, Tchp, Setd1b, Ephb4, ENSMUSG00000084469, Gpr146, Eif2ak1, ENSMUSG00000106764, Pon2, Akr1b8, ENSMUSG00000107543, Rny3, Gimap9, Creb5, Cpvl, Abcg2, Gm15644, Dysf, Copg1, Gm44100, Tmf1, Gm44169, Thumpd3, Gm43868,
Gm43912, Tatdn2, Mansc1, Sspn, Zfp78, Lgals4, Actn4, Zfp536, Gm30684, Napsa, Grwd1, ENSMUSG00000110020, Gm45001, Gm44794, 1810008I18Rik, Chsy1, ENSMUSG00000109028, Anpep, Gm45718, Myo7a, Thap12, ENSMUSG00000086477, Coa4, Mrpl48, Umod,
Acsm2, Acsm1, Rexo5, Eri2, Anks4b, Gm44854, B130055M24Rik, ENSMUSG00000110282, Gm45671, Gm45339, Syt8, ENSMUSG00000040467, ENSMUSG00000109432, Gm32540, Spaca7, ENSMUSG00000097421, Mcf2l, Gm15346, 2310008N11Rik, Dusp4, Fgf20, Micu3, Mir7666, Lrp2bp, Gm45255,
Gm16178, Gdf15, Babam1, Ushbp1, ENSMUSG00000089301, Got2, Il34, ENSMUSG00000085068, Clec18a, Mbtps1, Mvd, Ddi1, Spc24, 1810064F22Rik, Gm27163, Ets1, Sorl1, Ttc36, Gm48135, Gm25558, Fdx1, Cox5a, Cyp11a1, Tbc1d21, 1700072B07Rik,
Rplp1, Kif23, Tpm1, Rora, Rnf111, Cd109, Myo6, Rwdd2a, Pgm3, Hyal1, Ifrd2, Gm16343, Dclk3, Cmc4, Pola1, Uprt, Atrx, Pdha1, ENSMUSG00000104948, Vcpip1, Gm39590, Snord87, Snhg6, Gm15818, Gm28095,
Tfap2b, Rims1, ENSMUSG00000101514, Gm6473, Dst, Il18rap, Gm17767, Gm37535, Coq10b, ENSMUSG00000103030, Trak2, Mpp4, Nbeal1, Mettl21a, Gm28982, Gm28925, Gm28926, Gm37061, Fn1, Apol7d, ENSMUSG00000101834, Gm9553, ENSMUSG00000099204, ENSMUSG00000099561, ENSMUSG00000101483,
Gm15375, Ugt1a10, Ugt1a6b, Ugt1a6a, Gm15376, Ugt1a2, Hes6, Asb1, Otos, Gal3st2, B230216N24Rik, ENSMUSG00000100247, Vps4b, Serpinb8, Rnu4atac, ENSMUSG00000107722, Gm23497, Tmem37, Dars1, ENSMUSG00000086706, Pm20d1, ENSMUSG00000103166, ENSMUSG00000097448, Gm37632, Gm37080,
Gm37101, ENSMUSG00000085361, F13b, Gm9687, ENSMUSG00000096851, Ivns1abp, ENSMUSG00000100954, Gm37578, ENSMUSG00000087632, Gm37060, Zbtb37, Gas5, Gm26224, Gm22489, Vamp4, Fmo1, ENSMUSG00000103383, Gm18407, Pou2f1, Gm26665, Gm37982, Pbx1, ENSMUSG00000096547, Atf6, ENSMUSG00000053925,
Fcgr2b, Ufc1, Tstd1, Pex19, Igsf8, Tagln2, Dusp23, ENSMUSG00000102701, Apcs, ENSMUSG00000101746, ENSMUSG00000104520, Stum, ENSMUSG00000089429, Capn2, ENSMUSG00000088461, Nek2, Gm38037, Lamb3, Gm21781, Gm15568, Stx11, ENSMUSG00000112102, Hivep2, ENSMUSG00000019865, B230364G03Rik,
Gm23892, Gm47710, Gm40604, Gm47760, Txlnb, Gm20655, Abracl, Nhsl1, Map3k5, 4930405J17Rik, Mir6413, Myb, Gm33619, Smlr1, Gm29571, Ncoa7, Gm48094, Gm47702, Tspyl1, Gtf3c6, ENSMUSG00000065870, Snord3a, ENSMUSG00000086428, Cd24a, F930017D23Rik,
Prdm1, D030045P18Rik, Gm35430, Dcbld1, Gm19395, Fabp7, P4ha1, Hkdc1, Pbld1, Gm31763, Jmjd1c, Egr2, Cabcoco1, Ank3, Cisd1, Zwint, Bcr, Gucd1, ENSMUSG00000112789, Derl3, Gm10787, Casp14, Dazap1, Cactin, Mfsd12,
Gm47073, Txnrd1, Gm38560, Nopchap1, Gm47591, Gm18043, ENSMUSG00000087798, Slc6a15, 4930532I03Rik, Gm47625, ENSMUSG00000093404, D630029K05Rik, Cct2, Gns, Xpot, Slc16a7, Gm23664, ENSMUSG00000040195, Gm26347, Smarcc2, Mir8105, Myl6b, Rps26, Or6c213, Vmn2r84,
Mtmr3, Xbp1, ENSMUSG00000083022, Sertad2, ENSMUSG00000096061, Dema1, Fancl, Rtn4, ENSMUSG00000087474, 4930524B15Rik, Gm12111, Ranbp17, Pttg1, Timd2, Or2o1, Zfp62, Tbc1d9b, Zfp354b, Phykpl, Gm50459, Csf2, Hint1, Or2ak5, 2810021J22Rik, Gm12259,
ENSMUSG00000106175, Mrpl55, 2610507I01Rik, Tom1l2, Drc3, Slc5a10, Gm12273, Trim16, Gm26128, Slc25a35, Aurkb, Snord118, Gm12306, Chrnb1, Gm12314, Cluh, Serpinf2, Mir22hg, Bhlha9, Pigs, Slc13a2, ENSMUSG00000086474, Myo1d, E230016K23Rik, ENSMUSG00000084666,
Ca4, Tbx2, 2610027K06Rik, Gm11478, ENSMUSG00000095969, ENSMUSG00000098943, ENSMUSG00000105025, Srsf1, Gm11508, Gm15892, Ccdc182, Pctp, Smim36, Gm22762, Tmem92, Samd14, Gm11513, Hoxb5os, ENSMUSG00000075589, Gm11537, Scrn2, Gsdma2, Psmd3, ENSMUSG00000085955, Wipf2,
Rara, Krtap9-21, Stat5b, Vps25, ENSMUSG00000076227, ENSMUSG00000082478, Aarsd1, Mir6930, Dcakd, Ftsj3, Psmc5, Polg2, Apoh, Gm11736, Ttyh2, Unk, Acox1, Ten1, Sirt7, Mir6936, Narf, Gm20348, Wdcp, Ttc32, Mycn,
Kidins220, Lamb1, Atxn7l1, Gm48617, Etv1, Pnpla8, Gm47096, Gm40418, ENSMUSG00000096349, Gm18871, ENSMUSG00000113456, Gm24066, Gm48559, ENSMUSG00000084660, Cdkl1, Gm3086, Timm9, 4930404H11Rik, ENSMUSG00000106138, Hif1a, Slc10a1, Numb, ENSMUSG00000113475, Gm5436, Ptgr2,
Rnf113a2, 4930473H19Rik, Gtf2a1, Gm47116, Gm47132, Gm26839, Nrde2, ENSMUSG00000114113, Lgmn, Prima1, Dicer1, ENSMUSG00000093331, Gm17032, Ccnk, Setd3, ENSMUSG00000093173, Gm3379, Gm34667, Zfp839, Amn, Zfyve21, Mir3073a, Mir3073b, Rpl26-ps3, Ighv6-2,
Akr1c18, ENSMUSG00000053499, Gm8725, Gm48871, Gm48017, A530046M15Rik, Gm31711, Mir466i, Trim27, H2ac13, H2bc13, ENSMUSG00000105014, H3c11, H2ac12, ENSMUSG00000104608, H4c9, ENSMUSG00000104750, H3c8, ENSMUSG00000105109, H1f1, Cmah, Cdkal1, E2f3, ENSMUSG00000098788, Fam50b,
ENSMUSG00000100022, Gm47734, ENSMUSG00000114525, Txndc5, Gm47348, Hivep1, Edn1, Gm47683, Gm27007, Dtnbp1, 5033430I15Rik, Atxn1, Nup153, Omd, 4833439L19Rik, Slc34a1, B4galt7, Ubqln1, Hnrnpk, Rmi1, ENSMUSG00000021557, Golm1, Gm48500, ENSMUSG00000089854, Ptch1,
Uqcrb, Ramacl, Gm4057, ENSMUSG00000113952, Slc9a3, Rhobtb3, Gm26088, ENSMUSG00000114554, Gm48568, Gm17750, Zfyve16, Thbs4, F2rl1, Gm47851, ENSMUSG00000093334, Pde4d, Gm47464, Gm10732, Gm47798, Ube2e1, Pofut4, Gm26660, Slmap, Hesx1, Gm35281,
Mapk8, Ccser2, Mbl1, ENSMUSG00000115275, ENSMUSG00000082475, Gm15221, Gm10371, Gm49132, Wdhd1, Socs4, Or11g24, Traj46, Traj45, Traj44, Slc7a7, Kcnrg, ENSMUSG00000115531, Elp3, Ephx2, ENSMUSG00000114618, ENSMUSG00000114396, Gm4240, Gm10845, Pcdh17, ENSMUSG00000115821,
9330188P03Rik, Gm48973, ENSMUSG00000115146, Tm9sf2, ENSMUSG00000085615, Fbxo4, ENSMUSG00000087221, Ttc33, ENSMUSG00000087532, Gm20957, Ranbp3l, Ugt3a2, Ugt3a1, Ttc23l, Amacr, ENSMUSG00000115356, Gm49114, Cdh10, ENSMUSG00000115063, ENSMUSG00000088062, Polr2k, Rpl7a-ps3, ENSMUSG00000115715, Gm49097, Zfpm2,
Gm24751, Gm18531, Angpt1, Gm26684, Deptor, Slc22a22, Atad2, Rnf139, Gm49356, Peg13, Ly6e, Top1mt, Mir1942, ENSMUSG00000088128, Kifc2, Zftraf1, Rangap1, Gm49502, Cyp2d39-ps, Cyp2d26, Gm4825, Miox, ENSMUSG00000043329, 4833422M21Rik, Slc38a4,
Endou, Gm34152, Lmbr1l, ENSMUSG00000077443, Pou6f1, Gm49492, Slc61a1, Map3k12, Tarbp2, Hmox2, Mgrn1, Gm26822, Rsl1d1, 2610020C07Rik, Snx29, Marf1, Mir484, Gm49536, ENSMUSG00000080704, Gm49644, ENSMUSG00000087951, Etv5, Fetub, Rtp4, Atp13a4,
Lrrc15, Gm49679, Fam43a, Dlg1, Bex6, Tfrc, Mylk, ENSMUSG00000116840, Eaf2, Ndufb4, Cox17, ENSMUSG00000095464, B4galt4, Gm49639, Mir5118, Gm49587, Gm49228, Usp16, Gm49723, Gm48978, Kcnj15, Erg, 1600002D24Rik, Get1, B230307C23Rik,
ENSMUSG00000097874, A630089N07Rik, Tagap1, Cep43, Slc22a2, Gm15946, ENSMUSG00000085705, Chd1, Riok2, Gm53028, Zfp53, Zfp948, ENSMUSG00000117013, Abca3, Spsb3, Nubp2, Clcn7, Rab11fip3, ENSMUSG00000049124, Gm49983, Cuta, Uqcc2, Pnpla1, ENSMUSG00000117007, Gm36199,
ENSMUSG00000117575, Rnf8, ENSMUSG00000098374, ENSMUSG00000117376, Tuba-rs1, Btbd9, Gm50240, Gm50245, Gm15318, ENSMUSG00000117347, Marchf2, H2-DMb2, Cfb, ENSMUSG00000092557, Apom, Dhx16, ENSMUSG00000092368, Polr1has, Polr1h, Or12d12, Gm49831, Gm49836, Usp49, Gm49896, Gm52954,
Sh3gl1, Nudt12, Ddx11, ENSMUSG00000117186, ENSMUSG00000087829, L3mbtl4, Zbtb14, Lpin2, Gm18738, Snord92, Galnt14, Gm49880, Gm31235, Nlrc4, Gm17538, Prkd3, Gm37555, Haao, Gm49967, Ston1, Gm49991, Rab18, Zfp521, 4933424G05Rik, Dsg2,
Zscan30, Zfp35, Proc, Nme5, Lrrtm2, Ankhd1, Eif4ebp3, Tmco6, Taf7, Spink1, ENSMUSG00000117411, Tnfaip8, Lmnb1, Ctxn3, Gm26038, ENSMUSG00000093026, Mir378a, Arhgef37, Ablim3, ENSMUSG00000117891, Smad4, Gm47273, ENSMUSG00000117870, Zfp236, ENSMUSG00000118012,
ENSMUSG00000100430, Cndp2, Rttn, Mir6359, Slc29a2, Rin1, Rela, Naaladl1, Slc22a12, Flrt1, Otub1, Mark2, ENSMUSG00000117937, Slc22a26, Slc22a28, Slc22a29, Slc22a30, Slc22a6, Slc3a2, Fads1, Or5a21, Glyat, Zfp91, Lpxn, Gm44505,
Or5b21, Gcnt1, 1110059E24Rik, Abhd17b, C330002G04Rik, Smarca2, 4931403E22Rik, Gm35438, A930007I19Rik, A1cf, Lipm, Ifit2, Exoc6, Cyp2c38, ENSMUSG00000025194, Scd2, Mir5114, Gm20538, Kazald1, Cyp17a1, Calhm3, ENSMUSG00000092966, Itprip, Xpnpep1, Gm30381,
4930449E18Rik, ENSMUSG00000110210, Gm22520, Olah, Meig1, Mir466n, Mir669m-2, Mir669m-1, ENSMUSG00000095699, Mir669o, Mir466h, Mir466g, Cubn, Hacd1, Dnajc1, ENSMUSG00000081139, Msrb2, ENSMUSG00000083373, Hnmt, Pnpla7, Mrpl41, Nacc2, Gm13563, Sardh, Gm25541,
Gm13421, Slc25a25, Gm13412, ENSMUSG00000085742, Hc, AI182371, ENSMUSG00000105046, Gm27197, Golga1, Gm13455, Kynu, Zeb2, Zeb2os, ENSMUSG00000099117, Epc2, Rif1, Galnt13, Gm13527, Gm13535, Acvr1, Upp2, Slc38a11, Mir6337, Scn3a, Erich2,
Erich2os, Gm13632, ENSMUSG00000088302, Mir10b, Gm28230, Hoxd4, ENSMUSG00000100303, Gm13670, Pde1a, ENSMUSG00000086436, Gm48002, Or9m1b, Or4b12, Gm23390, Gm13873, Cat, Cstf3, Bdnf, Slc5a12, ENSMUSG00000074970, Slc12a6, ENSMUSG00000093368, Ndufaf1, Mapkbp1, Ehd4,
Ganc, Zfp106, Wdr76, Mfap1a, ENSMUSG00000087017, Slc12a1, ENSMUSG00000085797, Secisbp2l, Trpm7, Snrnp200, 1810024B03Rik, Stard7, ENSMUSG00000103957, Rpl23a-ps4, Shld1, Gm14210, ENSMUSG00000074763, Kat14, Pet117, ENSMUSG00000001768, Crnkl1, Cfap61, Acss1, Trpc4ap, 1700060C20Rik,
Snhg17, Hnf4aos, Hnf4a, Ywhab, Elmo2, Gm14437, Cse1l, Gm14260, Pck1, Vapb, Prelid3b, 4930591A17Rik, Zbtb10, ENSMUSG00000104177, Ralyl, ENSMUSG00000104375, ENSMUSG00000094598, Gm23441, Armc1, ENSMUSG00000048106, Gm37136, ENSMUSG00000074664, Nceh1, Mecom, ENSMUSG00000085702,
Actl6a, ENSMUSG00000092242, Sox2, ENSMUSG00000085655, Gm43205, ENSMUSG00000105297, Gm36996, ENSMUSG00000065381, Gm37854, Gm29230, Gm30173, C130075A20Rik, Gm25132, Dclk1, Gm42607, Tm4sf1, Tm4sf4, Selenot, Aadac, Vmn2r-ps7, Gm20656, Vmn2r-ps9, Vmn2r-ps12, Schip1, Gm37897,
Gm29999, Fga, Fgb, Trim2, Cd1d1, Mef2d, Muc1, 4632404H12Rik, Mir190b, S100a6, Ivl, Gm43768, ENSMUSG00000084058, Pip5k1a, Ensa, ENSMUSG00000098392, Lix1l, Gm43073, Hsd3b9, Hsd3b2, Tent5c, ENSMUSG00000053957, Vtcn1, Dennd2c, Hipk1,
Gm42658, Kcnd3os, Dram2, Gm35507, Lamtor5, Gnai3, Taf13, Clcc1, Olfm3, Dph5, A930005H10Rik, Ndst3, Gm17225, Gm43005, Tifa, ENSMUSG00000105527, ENSMUSG00000106069, ENSMUSG00000097031, Slc39a8, Gm25080, H2az1, ENSMUSG00000105676, Dapp1, Mttp, Adh7,
Gm16559, Adh5, Metap1, ENSMUSG00000074196, Clca4b, 2410004B18Rik, ENSMUSG00000105146, Gm43572, St6galnac3, Asb17os, Slc44a5, ENSMUSG00000086708, Gm11833, Gem, ENSMUSG00000085027, Gm11844, Mir6400, Slc7a13, Gm24607, Klhl32, Ndufaf4, Bach2os, Akirin2, Ndufb6, Aptx,
Gm25010, Cimip2b, Ccdc107, Rmrp, Tpm2, Glipr2, Stra6l, Acnat2, Acnat1, Aldob, Toporsl, 4930522O17Rik, Bnc2, Klhl9, Mir31, Lrrc19, Cyp2j11, Cyp2j5, Gm12705, ENSMUSG00000086385, Ube2u, Gm12731, Podn, Slc5a9, Cyp4a29-ps1,
Cyp4a10, Cyp4a31, Cyp4a32, Tesk2, Tmem125, Guca2b, Trit1, Rragc, Gm12905, Mir698, Gm25600, S100pbp, Snord85, Med18, Cd52, Clic4, Id3, Mir6399, ENSMUSG00000083404, Gm13074, ENSMUSG00000082599, ENSMUSG00000083473, Mthfr, Gm23303, Ube4b,
Rere, Gnb1, Ankrd65, Rnf223, Wdr46-ps, Cldn12, Steap2, Dbf4, Slc25a40, Gm42686, Gm15611, ENSMUSG00000114430, Sema3a, Cd36, Gm23822, Ptpn12, Gm6543, ENSMUSG00000105766, ENSMUSG00000106269, Gm42509, Rint1, Hycc1, Abcb8, Galnt11, Xrcc2,
Paxip1, Slc5a1, ENSMUSG00000106896, Wfs1, Slc2a9, Cc2d2a, Fbxl5, Gm16015, Prom1, Slit2, Pi4k2b, Klb, N4bp2, ENSMUSG00000106978, Limch1, Gm43282, Gm19583, ENSMUSG00000072852, Ppat, Paics, Gm5717, Ugt2b37, ENSMUSG00000105897, ENSMUSG00000106303, Ugt2b38,
ENSMUSG00000094386, Slc4a4, Btc, Cnot6l, Gm43145, Gm17092, Sec31a, Gm42793, Evi5, Snord21, Crlf2, Ankle2, ENSMUSG00000104970, P2rx2, Lrcol1, Dao, Mmab, Mvk, Gm13827, Sirt4, Gm14508, B230112J18Rik, Srrm4, Gm43637, Gm3786,
Slc8b1, Tmem116, Atxn2, Bcl7a, ENSMUSG00000087336, Ncor2, Gm42979, Chchd2l2, Tmem248, Gm6598, Tyw1, ENSMUSG00000094372, Eif3b, Gm43398, Fam220a, Smim10l3, ENSMUSG00000093856, Zkscan14, Gm43625, Gm34333, Katnal1, Gm15409, Wdr95, Gm42558, ENSMUSG00000107387,
Gm20619, Gm43924, Cav1, Gm15593, Ing3, Wnt16, Slc13a1, Ahcyl2, ENSMUSG00000086922, Gm13862, Gm7463, Gm23010, Trbv12-3, Gm44141, Mir704, Pdia4, ENSMUSG00000108117, C530044C16Rik, ENSMUSG00000085412, Pyurf, Gm44114, Vmn1r21, Vmn1r-ps15, Gm18839, Gng12,
ENSMUSG00000053442, Tacstd2, Capg, ENSMUSG00000072999, Suclg1, Gm43890, Exoc6b, Nat8f5, Nat8f6, Nat8, Nat8b-ps, Tia1, Gm44292, ENSMUSG00000108784, Suclg2, Arl6ip5, Foxp1, Il5ra, ENSMUSG00000107458, Gm4605, ENSMUSG00000089490, Or6d14, Depp1, Tmem72, Gm45083,
Pex26, Mug1, ENSMUSG00000107506, Foxj2, Gm26826, Lrrc23, Ing4, Gm44597, Tulp3, Gm26770, Pzp2, ENSMUSG00000030363, Clec2h, Gm26160, Styk1, Kap, ENSMUSG00000107728, ENSMUSG00000108196, Emp1, Atf7ip, Gm44140, Gm44401, H4c16, Gm43969, Gm44069,
Pik3c2g, Aebp2, Slco1a7, Gm30784, Gm43913, Gm29708, Cnot3, ENSMUSG00000085039, Gm36371, Zfp444, Chmp2a, Phf20-ps, Bicra, Ccdc9, Tmem160, Gm44658, Pvr, ENSMUSG00000090075, Plaur, Cic, Pafah1b3, Dmac2, Gm45225, Cyp2a5, ENSMUSG00000086868,
Egln2, Gm44641, Sertad3, Sertad1, Akt2, Syne4, ENSMUSG00000109049, Proser3, Hpn, Gm10640, Slc7a9, ENSMUSG00000100912, Gm44816, Atf5, ENSMUSG00000074141, Nup62, Med25, Fcgrt, ENSMUSG00000087298, Cyfip1, Gm44937, Chd2, Gm45004, 0610006L08Rik, Klhl25,
Zfp710, Vps33b, Hddc3, Efl1, Saxo2, Nox4, Ctsc, Gm25345, AI314278, Hikeshi, Folr1, Or51a5, Gm45471, Zfp143, ENSMUSG00000073867, Zbed5-ps, Smg1, 4930583K01Rik, ENSMUSG00000109478, Gm39079, Acsm3, Sbk1, Eif3c, Gm25579, Pagr1a,
Pagr1b, Maz, Prr14, Srcap, 1700008J07Rik, Zfp629, Gm45205, Slc5a2, Inpp5f, Ate1, Gm44647, Zranb1, Dhx32, Or13a19, Cyp2e1, BC024386, Gm16982, Krtap5-4, Slc67a1, Cttn, Rps23rg1, Xab2, Pet100, Gm44960, Slc10a2,
Gm45045, Gm44956, ENSMUSG00000110245, Ing1, Slc9d1, Dcun1d2, Gm7669, Gm45271, Plat, Tm2d2, Kcnu1, Erlin2, ENSMUSG00000091154, Gsr, ENSMUSG00000088856, Gm35021, ENSMUSG00000109932, Cenpu, ENSMUSG00000086190, Vegfc, Apela, Gm45886, Sh2d4a, Zfp866, Gm20422,
Ell, Mir7240, Tpm4, Gm39197, Gm8077, Scoc, Gm45778, Dcaf15, G430095P16Rik, Gadd45gip1, Hook2, ENSMUSG00000098534, Gm45504, ENSMUSG00000094790, Ces1g, Adgrg1, Setd6, Slc38a7, ENSMUSG00000110497, Tradd, Fbxl8, E2f4, Utp4, Chtf8, Derpc,
ENSMUSG00000102271, Gm45900, Zfhx3, Ap1g1, Tmem231, Bco1, ENSMUSG00000110494, Cotl1, Klhdc4, ENSMUSG00000077421, ENSMUSG00000065915, Def8, Gm31718, Pard3, Cwf19l2, Gm6015, Gm16833, Gm47334, Sesn3, Endod1, Smco4, Icam1, Raver1, ENSMUSG00000086016, ENSMUSG00000111497,
Ecsit, Bbs9, Bmper, Arhgap32, Gm27240, St3gal4, Slc37a2, Gm48081, ENSMUSG00000087047, Grik4, Tlcd5, Nherf4, BC049987, Bace1, Dixdc1, Gm6981, Rdx, Npat, Atm, ENSMUSG00000074284, Sin3a, Man2c1, Man2c1os, Neil1, Gm47271,
Uchl4, Slc51b, Dapk2, Ca12, Lactb, Lipc, Aqp9, Aldh1a2, Polr2m, Gm38254, Gm47790, Gsta1, Gm47430, Irak1bp1, Gm27216, Gm2109, Gm11114, ENSMUSG00000093074, Cyb5r4, Rnf7, ENSMUSG00000100522, A4gnt, Gm16004, ENSMUSG00000101001, Gm28548,
Col6a6, Glyctk, Gm37963, Pth1r, Gm36251, Gm39460, Gm47092, Nktr, Gm47122, Sacm1l, Slc6a20b, Gm47173, Ppp2r3d, Med14, C1galt1c1, ENSMUSG00000080555, Gabre, Ikbkg, Fam3a, Or7r1, Gm23320, Gm14762, Amer1, Pdzd11, Kif4,
Gjb1, Nono, Ercc6l, Gm16511, Jpx, Mir421, Mir374b, Mir374c, Cox7b, Gla, Hnrnph2, 4930513O06Rik, Serpina7, ENSMUSG00000082890, Nxt2, Pak3, Vcf2, ENSMUSG00000088301, Adgrg2, ENSMUSG00000059461, Ctps2, Cltrn, Ace2, Ddx3y
